Set: Toxic epidermal necrolysis
Species: Homo sapiens
Database: Enrichr library Rare Diseases AutoRIF ARCHS4 Predictions
Set type: genes associated with a disease
Resource: https://amp.pharm.mssm.edu/geneshot/

Genes (200):
ACAA1, ACSL1, ACSM5, ADA2, ADAM8, ADCY7, ADGRE2, ADGRE5, ADORA2A, AKNA, AMPD3, ANXA11, AOAH, AP5B1, APOBR, APOL3, APOL6, AQP9, ARAP1, ARHGAP27, ARHGAP30, ARHGAP4, ARHGAP45, ARHGEF1, ARRB2,
BCL3, C1QC, C2, C5AR1, C8A, C8B, CCR1, CCR5, CD4, CD53, CD68, CEBPB, CORO1A, CORO7, CPB2, CSK, CTDSP1, CTSH, CTSS, CTSZ, CYBA, CYP4F3, CYTH1, CYTH4, DENND1C,
DHX58, DOCK2, EFHD2, EHBP1L1, EHD1, ELF4, EMILIN2, F9, FCGRT, FERMT3, FGR, FMNL1, FURIN, GAK, GBP2, GMIP, GNAI2, GPSM3, GRK2, GRN, GSTK1, HCK, HCLS1, HELZ2, HLA-A,
HLA-B, HLA-DRB1, HLA-E, ICAM1, IL10RA, IL4R, IL6R, IRF1, IRF5, IRF9, ITGAX, ITIH1, ITIH4, KCNQ1, KLF13, LAPTM5, LCP1, LCP2, LGALS9, LILRB1, LILRB2, LILRB3, LILRB4, LITAF, LRG1,
LSP1, LYN, MAN2B1, MAPKAPK2, MAT1A, MGAT1, MOB3C, MVP, MX2, MYD88, MYO1F, MYO1G, MYO9B, NADK, NCF1, NCF1C, NCF2, NCKAP1L, NFKB1, NFKB2, NINJ1, NLRC5, NOD2, NR1I2, OGFR,
OSCAR, PARP10, PARP12, PIK3AP1, PIK3R5, PILRA, PLCB2, PLEKHO1, PLEKHO2, PLG, PPM1M, PPP1R18, PRKCD, PSD4, PTPN6, RAPGEF1, RASSF5, RELB, RHOG, RIN3, RNF19B, RP5-966M1.6, RPS6KA1, RUNX3, RXRA,
SBNO2, SECTM1, SH3BP1, SHFL, SIGLEC1, SIGLEC9, SIPA1, SIRPA, SLC15A3, SLC22A1, SLC2A2, SLC43A2, SMAP2, SPI1, SQOR, STAT5A, STAT6, STK40, STX11, STXBP2, SUN2, SUSD6, TAP1, TBC1D2B, TBXAS1,
TCIRG1, TEP1, TGFB1, THEMIS2, TICAM1, TLR2, TMBIM1, TMEM127, TNFAIP2, TNFRSF14, TNFRSF1B, TNIP1, TOM1, TRAF1, TRIM25, TYK2, TYMP, TYROBP, UNC93B1, VASP, VAV1, VSIR, WAS, WIPF1, ZC3H12A
